GO term: spindle pole body duplication
Species: Schizosaccharomyces pombe
Database: Gene Ontology annotations
Description: Construction of a new spindle pole body.
Identifier: GO:0030474
Synonyms: spindle pole body assembly; spindle pole body biogenesis; spindle pole body biosynthesis; spindle pole body duplication associated with nuclear envelope; spindle pole body duplication in cytoplasm; spindle pole body formation
Parent terms: is a cellular component assembly; is a spindle pole body organization
Child terms with annotated genes: mitotic spindle pole body duplication (5)
Aspect: biological process
Evidence codes: IBA biological aspect of ancestor; IEA electronic annotation

Genes annotated directly (1):
- cdc31 (centrin): involved in, IBA; IEA

Further genes annotated to more specific terms (4):
kms2 sfi1 cut11 nda3
